GO term: dormancy process
Species: Drosophila melanogaster
Database: Gene Ontology annotations
Description: A developmental process in which dormancy (sometimes called a dormant state) is induced, maintained or broken. Dormancy is a suspension of most physiological activity and growth that can be reactivated.
Identifier: GO:0022611
Parent terms: is a developmental process
Child terms with annotated genes: entry into diapause (1)
Aspect: biological process
Evidence codes: IMP mutant phenotype

Genes annotated directly (1):
- cpo (couch potato): involved in, IMP PMID:18852464

Further genes annotated to more specific terms (1):
Pi3K92E
